Set: GOBP_NEGATIVE_REGULATION_OF_STEM_CELL_PROLIFERATION
Species: Mus musculus
Database: MSigDB 2026.2.Mm, GO biological process
Description: negative regulation of stem cell proliferation
Exact source: GO:2000647

Members (11):
- Fbln1 (fibulin 1)
- Fermt1 (fermitin family member 1)
- Irgm1 (immunity-related GTPase family M member 1)
- Kdf1 (keratinocyte differentiation factor 1)
- Nfatc1 (nuclear factor of activated T cells, cytoplasmic, calcineurin dependent 1)
- Ovol1 (ovo like zinc finger 1)
- Ovol2 (ovo like zinc finger 2)
- Ovol3 (ovo like zinc finger 3)
- Septin4 (septin 4)
- Snai2 (snail family zinc finger 2)
- Tsc22d1 (TSC22 domain family, member 1)
